Organism: Mus musculus
Source: Rat Genome Database disease ontology annotations
Evidence codes: IEP expression pattern; IMP mutant phenotype; ISO sequence orthology

Genes annotated directly (7):
- Il27 (interleukin 27): IEP PMID:29593047
- Atm (ataxia telangiectasia mutated): IMP PMID:21641396
- Mapk8 (mitogen-activated protein kinase 8): IMP PMID:11927625
- Tfrc (transferrin receptor): ISO from CTD PMID:17287727
- Cd1d1 (CD1d1 antigen): IMP PMID:32153566
- Stat2 (signal transducer and activator of transcription 2): ameliorates, IMP PMID:15723812
- Il21 (interleukin 21): IMP PMID:21423809

Further genes annotated to more specific terms (15):
Cd274, Clec12a, Dag1, Ifnar1, Ifngr1, Il1rl1, Il21r, Irf7, Irf9, Ncr1, Nfkb1, Nfkb2, Pdcd1, Stat1, Was

Disease: Arenaviridae infectious disease
A viral infectious disease that results in infection in rodents and humans, has material basis in Arenaviridae viruses.
Identifier: DOID:3944
Synonyms: Arenaviridae Infection; arenaviridae infections; Arenavirus Infection; arenavirus infections
Parent terms: is a RNA Virus Infections
Child terms with annotated genes: lymphocytic choriomeningitis (15); Lassa fever (1)
